Organism: Caenorhabditis elegans
Source: WormEnrichr library Anatomic Associations WormBase 2018
Set type: genes associated with an anatomical structure

Genes (18):
inx-18, trpa-1, aqp-5, mapk-15, srab-12, unc-7, poml-1, ref-2, daf-9, inx-12, mir-124, unc-103, egl-4, pnc-1, mec-6, aqp-6, goa-1, eat-4

Gene list: IL1L(WBbt:0004553)
